Disease: erythrokeratodermia variabilis et progressiva 3
Species: Mus musculus
Database: Alliance of Genome Resources disease annotations
Description: An erythrokeratodermia variabilis that is characterized by normal skin at birth but develop hyperpigmentation and scaling at sites of friction in childhood, with progression to near-confluent corrugated hyperkeratosis, palmoplantar keratoderma, and transient figurate erythema and that has material basis in heterozygous mutation in the gene encoding connexin-43 (GJA1) on chromosome 6q22.
Identifier: DOID:0080249
Synonyms: MIM:617525
Parent terms: is a erythrokeratodermia variabilis; is a autosomal dominant disease
Evidence codes: IEA electronic annotation

Associated genes (1):
- Gja1 (gap junction protein, alpha 1): implicated via orthology, IEA based on GJA1 (Hsa)
